RNA-binding protein: ALKBH3 (alkB homolog 3, alpha-ketoglutarate dependent dioxygenase)
Organism: Homo sapiens
Source: ENCORI (starBase) RBP targets from CLIP-seq

Bound RNAs (218):
WEE2 ACTG1 MT-ND2 MT-CO2 EEF1B2 NOP56 RPL13A RBMX KIAA0825 SLCO5A1 AC092073.1 WDR74 RABGGTB PKM RPS3 RACK1 HSP90AB1 SSR3 EFL1 CWF19L1 UBAP2L GLUL MAZ PPM1H LUC7L3
BASP1 SRSF11 ATG16L1 NUSAP1 EYA3 H1-10 MED12L TMEM107 NUCKS1 ASAP1 TMPO ALKBH3 EIF2AK1 LARP4 RPS12 NUTF2 GXYLT2 GJC1 PSMD12 DNAJC5 KDELR1 PA2G4 GATD1 FSTL1 RPL21
FCF1 CCDC200 KCTD2 HOMER2 SCD OVOL2 KHDC4 ANKRD30BL MTRNR2L12 DCUN1D2 SNRPB EIF4A2 DDHD1 IRS4 TSC22D3 SLC25A3 AC087721.2 VIM MIB1 RPLP2 CANX RPL5 RPL23A NR2F1 PCBD2
GAS2 MT-CO3 STX17 MRI1 GNL3L CSDE1 FOXRED2 CSHL1 NUP155 EDA ATF4 PID1 MAGT1 RCC1 EIF3A CALR HDAC8 RPL32 RPS8 METTL14 HFM1 TRRAP RPLP1 ATP5F1B NOL11
IGF2BP2 KHDRBS1 DHCR24 TAF1D CSNK1E RANBP1 DR1 KHSRP EIF4A1 RPL3 RPL17-C18orf32 CAPRIN1 SEC14L1 ENAH PRR11 SENP3-EIF4A1 RPL39 GPI MRPL3 SNX5 MLF2 GANAB EIF4H TNPO2 MT-ND1
PPP1R8 CERS2 GREB1 PHB2 BMPR1A CNOT1 COPA AMOT CEP295 MATR3 PABPN1 PDE3A DUSP7 KANSL2 IPO7 CKAP5 PPAN-P2RY11 RPS13 HCFC1 SETD7 C12orf57 ZNF397 TCP1 MT-CO1 HSPA8
CLU HSP90AA1 YTHDF3 HNRNPA0 TOMM20 JAK2 GSKIP ARHGEF18 SLC25A43 RUBCNL DFFA RPL4 RPSA DHFR MT-ND4L NCAPD2 SHCBP1L TPTEP2-CSNK1E QARS1 RPL27A HOXB3 DIP2C PHACTR1 H2AZ2 RPL23
RPL30 RPS11 PPAN MTRNR2L8 AL133500.1 MT-ATP8 FTL TAB2 RPL7L1 RPS2 EP400 AGBL5 HDGF FLVCR2 FGFRL1 MBD5 NOP58 EIF2AK2 RPL13 EIF4G1 EIF1AX ATP2A2 RPL17 CUL4B GNB1
MT-ATP6 ACADM SPACA6 NUCLEOLIN THUMPD3 EEF2 SRRM2 AC099850.2 PARD3B CALM3 GNL3 BCL2L2-PABPN1 MT-ND5 MT-ND4 PCDH11X MT-CYB HAUS6 KPNA4
